# JNJ-7777120

Organism: Homo sapiens
Source: DSigDB
Evidence: ChEMBL activity

Targets (1):
- HRH4 (histamine receptor H4)
